Relations of Homo sapiens SH3BP5-AS1 in curated interaction databases, through Pathway Commons

SH3BP5-AS1 interacts with YTHDC1 (BioGRID) [PMID 34048709].